# cerebellar granular layer development

Organism: Sus scrofa
Source: Gene Ontology annotations
Aspect: biological process
Evidence codes: IEA electronic annotation

The process whose specific outcome is the progression of the cerebellar granule layer over time, from its formation to the mature structure. The granular layer is the innermost layer of the cerebellar cortex. This layer contains densely packed small neurons, mostly granule cells. Some Golgi cells are found at the outer border. Granule neurons send parallel fibers to the upper molecular layer, where they synapse with Purkinje cell dendrites. Mossy fibers from the pontine nuclei in the white matter synapse with granule cell axons, Golgi cell axons and unipolar brush interneuron axons at cerebellar glomeruli in the granule cell layer.

Genes annotated directly (2):
- FAIM2 (Fas apoptotic inhibitory molecule 2): involved in, IEA
- MDK (midkine): involved in, IEA

Further genes annotated to more specific terms (4):
- CEND1 (cell cycle exit and neuronal differentiation 1)
- GRID2 (glutamate ionotropic receptor delta type subunit 2)
- KIF14 (kinesin family member 14)
- PROX1 (prospero homeobox 1)

Identifier: GO:0021681
Parent terms: is a animal gross anatomical part developmental process; part of cerebellar cortex development
Child terms with annotated genes: cerebellar granular layer morphogenesis (3); cerebellar granular layer maturation (1)
